Organism: Mus musculus
Source: miEAA, KEGG mature

microRNAs (25):
mmu-miR-145a-5p, mmu-miR-9-5p, mmu-miR-3091-3p, mmu-miR-34b-5p, mmu-miR-669d-5p, mmu-miR-574-5p, mmu-miR-486b-5p, mmu-miR-466l-5p, mmu-miR-19b-3p, mmu-miR-2861, mmu-miR-692, mmu-miR-149-5p, mmu-miR-362-5p, mmu-miR-1896, mmu-miR-758-3p, mmu-miR-466n-5p, mmu-miR-181a-5p, mmu-miR-199a-5p, mmu-miR-331-3p, mmu-miR-3059-5p, mmu-miR-3086-3p, mmu-miR-301b-3p, mmu-miR-328-3p, mmu-miR-486a-5p, mmu-miR-532-3p

microRNA set: Histidine metabolism
